Gene list: positive regulation of cellular amide metabolic process (GO:0034250)
Species: Caenorhabditis elegans
Database: WormEnrichr library Coexpression Predicted GO Biological Process 2018
Set type: genes predicted for the term from their co-expression with genes already linked to it

Genes (91):
- acin-1 (SAP domain-containing protein)
- alg-2 (Protein argonaute-1)
- arf-1 (ADP-ribosylation factor 1-like 2)
- arr-1 (Beta-arrestin arr-1)
- atg-16.1 (Autophagic-related protein 16.1)
- bra-1 (MYND-type domain-containing protein)
- C56E6.2 (Ras-related protein Rab-21)
- cdk-4 (Cyclin-dependent kinase 4 homolog)
- cdl-1 (Histone RNA hairpin-binding protein)
- cdt-1 (CDT1 Geminin-binding domain-containing protein)
- cec-4 (Chromo domain-containing protein cec-4)
- ceh-16 (Homeobox protein engrailed-like ceh-16)
- ceh-20 (Homeobox protein ceh-20)
- cfz-2 (Frizzled-2)
- cht-1 (putative endochitinase)
- cst-1 (Serine/threonine-protein kinase cst-1 37kDa subunit)
- dao-5 (Nucleolar protein dao-5)
- dhhc-1 (Palmitoyltransferase)
- dpy-27 (Chromosome condensation protein dpy-27)
- elof-1 (Transcription elongation factor 1 homolog)
- ergi-1 (Endoplasmic reticulum-Golgi intermediate compartment protein 1)
- ergi-3 (Endoplasmic reticulum-Golgi intermediate compartment protein 3)
- F22B5.10 (Calcium load-activated calcium channel homolog)
- F33H2.3 (Acidic leucine-rich nuclear phosphoprotein 32-related protein 1)
- garr-1 (putative H/ACA ribonucleoprotein complex subunit 1-like protein)
- gna-1 (Glucosamine 6-phosphate N-acetyltransferase)
- ham-3 (SWI/SNF chromatin-remodeling accessory subunit 1)
- hcp-6 (Condensin-2 complex subunit hcp-6)
- hda-3 (Histone deacetylase)
- hel-1 (Spliceosome RNA helicase DDX39B homolog)
- his-72 (Histone H3.3 type 2)
- hlh-14 (Helix-loop-helix protein 14)
- hlh-2 (Helix-loop-helix protein hlh-2)
- hmg-1.1 (HMG box domain-containing protein)
- hmg-1.2 (High mobility group protein 1.2)
- hrpa-1 (Heterogeneous nuclear ribonucleoprotein A1)
- hst-6 (Heparan-sulfate 6-O-sulfotransferase)
- ina-1 (Integrin alpha ina-1)
- kal-1 (WAP-type 'four-disulfide core)
- kbp-2 (Mediator of RNA polymerase II transcription subunit 21)
- kin-32 (Inactive tyrosine-protein kinase kin-32)
- kle-2 (Condensin-2 complex subunit kle-2)
- let-418 (Protein let-418)
- lin-53 (putative histone-binding protein lin-53)
- lsm-4 (putative U6 snRNA-associated Sm-like protein LSm4)
- lsy-2 (Zinc finger protein lsy-2)
- mcm-7 (DNA replication licensing factor MCM7)
- mdt-18 (Mediator of RNA polymerase II transcription subunit 18)
- memb-1 (Golgi SNAP receptor complex member 2 homolog memb-1)
- mig-14 (Protein wntless homolog)
- mis-12 (uncharacterized protein)
- mix-1 (Mitotic chromosome and X-chromosome-associated protein mix-1)
- nono-1 (NOPS domain-containing protein;RRM domain-containing protein)
- nrde-3 (Nuclear RNAi defective-3 protein)
- ntl-2.1 (NOT2/NOT3/NOT5 C-terminal domain-containing protein)
- pak-1 (Serine/threonine-protein kinase pak-1)
- pbrm-1 (Bromo domain-containing protein;HMG box domain-containing protein)
- pen-2 (Gamma-secretase subunit pen-2)
- pig-1 (Maternal embryonic leucine zipper kinase)
- pix-1 (SH3 domain-containing protein)
- prp-40 (Pre-mRNA-processing factor 40 homolog B;WW domain-containing protein ZK1098.1)
- R04A9.7 (Non-specific serine/threonine protein kinase)
- rabr-1 (RAB family)
- rsp-2 (putative splicing factor, arginine/serine-rich 2)
- rsp-6 (putative splicing factor, arginine/serine-rich 6)
- rsp-8 (RNA-binding protein;RRM domain-containing protein)
- sdc-1 (C2H2-type domain-containing protein;Zinc finger protein sdc-1)
- sdn-1 (Syndecan;putative syndecan)
- set-1 (Histone-lysine N-methyltransferase set-1;SET domain-containing protein)
- sex-1 (Steroid hormone receptor family member cnr14)
- sms-2 (Phosphatidylcholine:ceramide cholinephosphotransferase 2)
- snfc-5 (SWI/SNF Subunit INI1 DNA binding domain-containing protein)
- snrp-3 (U1 small nuclear ribonucleoprotein C)
- sorf-1 (Suppressor of organelle fusion 1)
- swan-1 (WD_REPEATS_REGION domain-containing protein)
- swsn-2.2 (SWI/SNF chromatin-remodeling accessory subunit 2)
- sys-1 (Beta-catenin homolog sys-1)
- syx-3 (Putative syntaxin-3)
- tipn-1 (Protein TIPIN homolog)
- top-1 (DNA topoisomerase 1)
- tsp-21 (Tetraspanin-21)
- ubc-3 (UBC core domain-containing protein;UBIQUITIN_CONJUGAT_2 domain-containing protein)
- unc-130 (Forkhead box protein unc-130)
- unc-37 (Transcription factor unc-37)
- vab-23 (C4H2-type domain-containing protein)
- wdr-46 (WD repeat-containing protein 46)
- xnp-1 (Transcriptional regulator ATRX homolog)
- Y48A6B.3 (Putative H/ACA ribonucleoprotein complex subunit 2-like protein)
- zen-4 (Kinesin-like protein)
- zipt-3 (Zinc/iron permease)
- ztf-11 (Zinc finger protein ztf-11)
